Organism: Mus musculus
Source: miEAA, GO Annotations indirect mature

microRNAs (14):
mmu-miR-10a-5p, mmu-miR-10b-5p, mmu-miR-124-3p, mmu-miR-145a-5p, mmu-miR-1971, mmu-miR-1981-5p, mmu-miR-1a-3p, mmu-miR-3110-5p, mmu-miR-3470a, mmu-miR-375-3p, mmu-miR-5125, mmu-miR-675-3p, mmu-miR-7a-5p, mmu-miR-7b-5p

microRNA set: post-embryonic hemopoiesis (GO:0035166)
